Set: Transcription Coactivator Binding (GO:0001223)
Species: Homo sapiens
Database: Enrichr library GO Molecular Function 2026
Set type: genes annotated to a Gene Ontology molecular function
Resource: http://www.geneontology.org/

Genes (41):
CREBBP CTNNBIP1 TEAD2 RELA HIF1A ZBTB49 PGR TRERF1 RARA HAND2 SMAD3 CDK9 SMAD4 AHR FLYWCH1 CCNT2 MED25 ESR1 RUNX1 EPAS1 RORA AR STAT1 TERT THRB
NFKB1 NHLH2 ZBTB17 RPL23 CIT BEX1 STAT6 EP300 TP53 ZBTB8A PPARD MED1 VGLL4 MED6 GATA6 ATF7
